microRNA set: cellular response to cytokine stimulus
Species: Homo sapiens
Database: miEAA, miRPathDB GO Biological process mature

microRNAs (80):
- hsa-miR-146a-5p
- hsa-miR-22-3p
- hsa-miR-221-3p
- hsa-miR-378a-3p
- hsa-miR-199a-5p
- hsa-miR-27a-3p
- hsa-miR-204-5p
- hsa-miR-324-5p
- hsa-miR-140-5p
- hsa-miR-365a-3p
- hsa-miR-524-5p
- hsa-miR-186-5p
- hsa-miR-152-3p
- hsa-miR-16-5p
- hsa-miR-21-5p
- hsa-miR-98-5p
- hsa-miR-429
- hsa-miR-224-5p
- hsa-miR-124-3p
- hsa-miR-145-5p
- hsa-miR-27b-3p
- hsa-miR-1181
- hsa-miR-206
- hsa-miR-95-3p
- hsa-miR-200b-3p
- hsa-miR-101-3p
- hsa-miR-144-3p
- hsa-miR-125a-5p
- hsa-miR-200a-3p
- hsa-miR-1277-3p
- hsa-miR-125b-5p
- hsa-miR-183-5p
- hsa-miR-212-3p
- hsa-miR-148a-3p
- hsa-miR-203a-3p
- hsa-miR-494-3p
- hsa-miR-126-3p
- hsa-miR-10b-5p
- hsa-miR-182-5p
- hsa-miR-744-5p
- hsa-miR-625-3p
- hsa-miR-181a-5p
- hsa-miR-138-5p
- hsa-miR-15a-5p
- hsa-miR-223-3p
- hsa-miR-33b-5p
- hsa-miR-4804-5p
- hsa-miR-892b
- hsa-miR-34a-5p
- hsa-miR-26b-5p
- hsa-miR-96-5p
- hsa-miR-135a-5p
- hsa-miR-126-5p
- hsa-miR-1-3p
- hsa-miR-452-5p
- hsa-miR-451a
- hsa-miR-200c-3p
- hsa-miR-9-5p
- hsa-miR-29a-3p
- hsa-miR-205-5p
- hsa-miR-30c-5p
- hsa-miR-3927-5p
- hsa-miR-143-3p
- hsa-miR-29b-3p
- hsa-miR-132-3p
- hsa-miR-503-3p
- hsa-miR-30b-5p
- hsa-miR-214-3p
- hsa-miR-18a-5p
- hsa-miR-668-3p
- hsa-miR-339-3p
- hsa-miR-26a-5p
- hsa-miR-133b
- hsa-miR-184
- hsa-let-7c-3p
- hsa-miR-23a-3p
- hsa-miR-155-5p
- hsa-miR-194-5p
- hsa-miR-15b-5p
- hsa-miR-331-3p
